Organism: Sus scrofa
Source: Gene Ontology annotations
Aspect: biological process
Evidence codes: IEA electronic annotation

Genes annotated directly (2):
- ABHD6 (abhydrolase domain containing 6, acylglycerol lipase): involved in, IEA
- MGLL (monoglyceride lipase): involved in, IEA

GO term: regulation of retrograde trans-synaptic signaling by endocanabinoid
Any process that modulates the frequency, rate or extent of retrograde trans-synaptic signaling by an endocannabinoid.
Identifier: GO:0099178
Parent terms: is a regulation of trans-synaptic signaling
Regulates: regulates retrograde trans-synaptic signaling by endocannabinoid
